Organism: Rattus norvegicus
Source: Gene Ontology annotations
Aspect: biological process
Evidence codes: IEA electronic annotation; ISO sequence orthology; ISS sequence or structural similarity

Genes annotated directly (3):
- Grsf1 (G-rich RNA sequence binding factor 1): involved in, IEA; ISO
- Pnpt1 (polyribonucleotide nucleotidyltransferase 1): involved in, IEA; ISO
- Supv3l1 (Suv3 like RNA helicase): involved in, ISS; IEA; ISO

GO term: positive regulation of mitochondrial RNA catabolic process
Any process that activates or increases the frequency, rate or extent of the chemical reactions and pathways involving catabolism in the mitochondrion of RNA transcribed from the mitochondrial genome.
Identifier: GO:0000962
Parent terms: is a regulation of mitochondrial RNA catabolic process; is a positive regulation of catabolic process; is a positive regulation of RNA metabolic process
Regulates: positively regulates mitochondrial RNA catabolic process
